Organism: Bos taurus
Source: Gene Ontology annotations
Aspect: molecular function
Evidence codes: IEA electronic annotation; ISS sequence or structural similarity

Genes annotated directly (1):
- TRMT10C (tRNA methyltransferase 10C, mitochondrial RNase P subunit): enables, IEA; ISS

GO term: tRNA (adenine(9)-N1)-methyltransferase activity
Catalysis of the reaction: adenosine(9) in tRNA + S-adenosyl-L-methionine = H+ + N(1)-methyladenosine(9) in tRNA + S-adenosyl-L-homocysteine.
Identifier: GO:0160106
Synonyms: tRNA (adenine(9)-N(1))-methyltransferase activity; tRNA m(1)A(9)-methyltransferase; tRNA(m(1)G(9)/m(1)A(9))-methyltransferase
Parent terms: is a tRNA (adenine) methyltransferase activity
